# 5'-3' exonuclease activity

Organism: Candida tropicalis MYA-3404
Source: Gene Ontology annotations
Aspect: molecular function
Evidence codes: IEA electronic annotation

Catalysis of the hydrolysis of ester linkages within nucleic acids by removing nucleotide residues from the 5' end.

Genes annotated directly (1):
- KEM1 (chromatin-binding exonuclease): enables, IEA

Further genes annotated to more specific terms (1):
- RAT1 (ssRNA exonuclease)

Identifier: GO:0008409
Parent terms: is a exonuclease activity
Child terms with annotated genes: 5'-3' RNA exonuclease activity (2)
